Organism: Homo sapiens
Source: Comparative Toxicogenomics Database

Marker or mechanism genes (86):
- ABCB4 (ATP binding cassette subfamily B member 4): PMID 20040336
- ABCC2 (ATP binding cassette subfamily C member 2): PMID 29341352
- ACE (angiotensin I converting enzyme): PMID 21664615
- ADH1A (alcohol dehydrogenase 1A (class I), alpha polypeptide): PMID 29718361
- ADH1B (alcohol dehydrogenase 1B (class I), beta polypeptide): PMID 29718361
- ADH4 (alcohol dehydrogenase 4 (class II), pi polypeptide): PMID 29718361
- ADIPOQ (adiponectin, C1Q and collagen domain containing): PMID 20415685
- AHCY (adenosylhomocysteinase): PMID 29127188
- AHR (aryl hydrocarbon receptor): PMID 29416063
- AHR2: PMID 35412187
- ALDH1A1 (aldehyde dehydrogenase 1 family member A1): PMID 29718361
- ALDH1B1 (aldehyde dehydrogenase 1 family member B1): PMID 29718361
- ALDH2 (aldehyde dehydrogenase 2 family member): PMID 29718361
- ALDH4A1 (aldehyde dehydrogenase 4 family member A1): PMID 29718361
- APOH (apolipoprotein H): PMID 35654975
- ATP5F1B (ATP synthase F1 subunit beta): PMID 25666834
- B3GAT1 (beta-1,3-glucuronyltransferase 1): PMID 24211274
- C1QC (complement C1q C chain): PMID 35789393
- CAT (catalase): PMID 29718361
- CD14 (CD14 molecule): PMID 20353583
- COBLL1 (cordon-bleu WH2 repeat protein like 1): PMID 35654975
- CPT1A (carnitine palmitoyltransferase 1A): PMID 29289645
- CSF2 (colony stimulating factor 2): PMID 21664615
- CYP17A1 (cytochrome P450 family 17 subfamily A member 1): PMID 15706422
- CYP1A2 (cytochrome P450 family 1 subfamily A member 2): PMID 27565560
- CYP2E1 (cytochrome P450 family 2 subfamily E member 1): PMID 26428356
- EIF2AK1 (eukaryotic translation initiation factor 2 alpha kinase 1): PMID 29289645
- F2 (coagulation factor II, thrombin): PMID 22841818
- FAS (Fas cell surface death receptor): PMID 23127599
- FLNA (filamin A): PMID 37740811
- FOLR2 (folate receptor beta): PMID 30794826
- FTO (FTO alpha-ketoglutarate dependent dioxygenase): PMID 35654975
- GNMT (glycine N-methyltransferase): PMID 31086990
- GPT (glutamic--pyruvic transaminase): PMID 35654975
- GSTA1 (glutathione S-transferase alpha 1): PMID 23643483
- GSTM1 (glutathione S-transferase mu 1): PMID 23643483
- GSTP1 (glutathione S-transferase pi 1): PMID 23643483
- GSTT1 (glutathione S-transferase theta 1): PMID 23643483
- IFI30 (IFI30 lysosomal thiol reductase): PMID 35654975
- IKBKG (inhibitor of nuclear factor kappa B kinase regulatory subunit gamma): PMID 21115542
- IL1A (interleukin 1 alpha): PMID 21664615
- IL1B (interleukin 1 beta): PMID 32613381
- IL1RN (interleukin 1 receptor antagonist): PMID 35654975
- IL3 (interleukin 3): PMID 21664615
- IL4 (interleukin 4): PMID 21664615
- INS (insulin): PMID 32613381
- JAK2 (Janus kinase 2): PMID 28100771
- KLB (klotho beta): PMID 29289645
- LAMA1 (laminin subunit alpha 1): PMID 21664615
- LDLR (low density lipoprotein receptor): PMID 20938947, 23127599, 23285030
- LEP (leptin): PMID 24211274, 36105184
- LIF (LIF interleukin 6 family cytokine): PMID 21664615
- MMP1 (matrix metallopeptidase 1): PMID 21664615
- MTTP (microsomal triglyceride transfer protein): PMID 35654975
- NFE2L2 (NFE2 like bZIP transcription factor 2): PMID 25294219
- NQO1 (NAD(P)H quinone dehydrogenase 1): PMID 29289645
- NR1H4 (nuclear receptor subfamily 1 group H member 4): PMID 29142166, 32062620
- NR5A2 (nuclear receptor subfamily 5 group A member 2): PMID 29515023
- PDK4 (pyruvate dehydrogenase kinase 4): PMID 29289645
- PEMT (phosphatidylethanolamine N-methyltransferase): PMID 29416063
- PNPLA3 (patatin like domain 3, 1-acylglycerol-3-phosphate O-acyltransferase): PMID 18820647, 24531328, 27180240
- PPARA (peroxisome proliferator activated receptor alpha): PMID 23603006
- PPARD (peroxisome proliferator activated receptor delta): PMID 16574099, 29289645
- PPARG (peroxisome proliferator activated receptor gamma): PMID 35654975
- PRF1 (perforin 1): PMID 24211274
- PRKACA (protein kinase cAMP-activated catalytic subunit alpha): PMID 29341352
- PRKCA (protein kinase C alpha): PMID 29341352
- PRKCD (protein kinase C delta): PMID 29341352
- PRKCE (protein kinase C epsilon): PMID 29341352
- PTEN (phosphatase and tensin homolog): PMID 26023714
- RAG2 (recombination activating 2): PMID 24211274
- RCAN2 (regulator of calcineurin 2): PMID 39710154
- RDX (radixin): PMID 29341352
- SCARB1 (scavenger receptor class B member 1): PMID 23127599
- SERPINA1 (serpin family A member 1): PMID 35654975
- SERPINB2 (serpin family B member 2): PMID 21664615
- SREBF1 (sterol regulatory element binding transcription factor 1): PMID 23603006, 24633463
- STC2 (stanniocalcin 2): PMID 24097666
- TGFB1 (transforming growth factor beta 1): PMID 21664615, 32613381
- TM6SF2 (transmembrane 6 superfamily member 2): PMID 24531328
- TNF (tumor necrosis factor): PMID 32613381
- TNFRSF1B (TNF receptor superfamily member 1B): PMID 20353583
- TRIB1 (tribbles pseudokinase 1): PMID 35654975
- TRIB3 (tribbles pseudokinase 3): PMID 29289645
- VLDLR (very low density lipoprotein receptor): PMID 29289645
- XBP1 (X-box binding protein 1): PMID 24097666

Therapeutic target genes (7):
- ESR1 (estrogen receptor 1): PMID 34274649
- FGF21 (fibroblast growth factor 21): PMID 26797127, 29289645
- MRTFA (myocardin related transcription factor A): PMID 33779332
- NLRP3 (NLR family pyrin domain containing 3): PMID 34274649
- PPARD (peroxisome proliferator activated receptor delta): PMID 16574099, 29289645
- PRDX3 (peroxiredoxin 3): PMID 34678374
- SIRT1 (sirtuin 1): PMID 26026874

Disease: Non-alcoholic Fatty Liver Disease
Identifier: MESH:D065626
